SP1
Homo sapiens, Harmonizome dataset Pathway Commons Protein-Protein Interactions

Sp1 transcription factor. The protein encoded by this gene is a zinc finger transcription factor that binds to GC-rich motifs of many promoters. The encoded protein is involved in many cellular processes, including cell differentiation, cell growth, apoptosis, immune responses, response to DNA damage, and chromatin remodeling. Post-translational modifications such as phosphorylation, acetylation, glycosylation, and proteolytic processing significantly affect the activity of this protein, which can be an activator or a repressor. Three transcript variants encoding different isoforms have been found for this gene. [provided by RefSeq, Nov 2014] (NCBI Entrez Gene Database, 6667)

Link: http://www.ncbi.nlm.nih.gov/gene/6667
Set type: interacting protein
Association: protein-protein associations from low-throughput or high-throughput protein-protein interaction data
Measurement: association by data aggregation

Genes (447):
AATF, ABL1, ACADS, ACTBL2, ACTC1, ACTG1, ADGRF5, AFG3L2, AGPAT5, AHCTF1, AHR, AKAP8, ALB, ALPI, ANXA2, APEX1, AR, ARHGAP21, ARID1A, ARID2, ARNT, ASH2L, ATAD3A, ATF7IP, ATF7IP2,
ATM, ATP1A1, ATP2A2, ATR, BCL11B, BCL6, BCOR, BRCA1, BRCA2, BRD7, BTAF1, BTRC, CABIN1, CABP1, CALM1, CAPZB, CASP3, CASP6, CASP7, CBX5, CCDC9, CCNA1, CCNA2, CCNB1, CCND1,
CD2, CDC42BPB, CDH1, CDK1, CDK2, CDK4, CDKN2A, CEBPB, CEBPZ, CHD3, CHRAC1, CKAP5, CLASP1, CLCN1, CLOCK, CNTLN, COL3A1, CPT1A, CREBBP, CRK, CRX, CSNK2A1, CTBP1, CTCF, CTCFL,
CTNNA1, CTNNB1, DBN1, DCAF6, DDB1, DDX21, DDX39B, DDX3X, DDX41, DDX5, DES, DHCR7, DHX33, DHX9, DLX4, DMPK, DNMT1, DNTTIP1, DOCK8, DROSHA, E2F1, E2F2, E2F3, EEF1A1, EFTUD2,
EGR1, EHMT1, EHMT2, ELF1, ENOX2, EP300, EPAS1, ESR1, ESR2, ESRRA, ESRRB, ESRRG, ETS1, EXOSC10, FEZF1, FGFR1OP2, FHL1, FKBP15, FOXM1, FYN, GABPA, GATA1, GATA3, GATA4, GATA6,
GBP1, GPAM, GPD2, GRB2, GTF2B, GTF2I, GTPBP2, HADHA, HBZ, HCFC1, HDAC1, HDAC2, HDAC3, HDAC4, HELLS, HIF1A, HINT1, HLTF, HMGA1, HMGB1, HMGB2, HMGB3, HNF4A, HNRNPU, HOXC11,
HPF1, HSP90AA1, HSPA5, HSPA6, HSPA8, HSPA9, HTT, IFI16, IL1B, IMMT, IMPA1, INO80E, INTS3, INTS5, INTS6, ITGB1, JUN, KAT2A, KAT5, KDM1A, KIF1A, KLF10, KLF4, KLF6, KLF9,
KRT1, KRT14, KRT9, L3MBTL3, LBR, LDB1, LMNA, LMO2, LMO7, LRPPRC, LUZP1, MAN1A2, MAPK1, MAPK11, MAPK14, MAPK3, MAPK8, MATR3, MAX, MBD2, MDC1, MDM2, MECP2, MEF2C, MEF2D,
MEIS2, MIDEAS, MIER1, MIS18BP1, MMP16, MNAT1, MSH2, MSH6, MSX1, MTA3, MTCL3, MTREX, MYB, MYBBP1A, MYC, MYCN, MYH10, MYH11, MYH14, MYH7B, MYH9, MYL12A, MYL3, MYL6B, MYL9,
MYO1B, MYO1C, MYO1E, MYO6, MYOD1, MYOG, NAP1L1, NAT10, NAV3, NCAPG, NCK1, NCOR1, NCOR2, NDUFS1, NEB, NF1, NFATC2, NFIA, NFIC, NFKB1, NFKB2, NFYA, NFYB, NFYC, NGEF,
NGFR, NKX3-1, NOC2L, NOLC1, NOS3, NOTCH3, NPLOC4, NR2E1, NR2F1, NR2F2, NR2F6, NR5A1, NTRK1, NUCLEOLIN, NUMA1, NUP205, NUP62, NUP93, NUP98, ODF2, OGT, OSBP, PARP1, PARP2, PCLO,
PCNA, PER3, PFDN5, PGAP1, PGR, PHC2, PHOX2A, PIAS2, PKNOX1, PLEC, PML, PMM1, POGZ, POLE2, POLG, POTEE, POU2F1, PPARG, PPIG, PPP1R13L, PPP6R3, PRDM16, PRKCD, PRKCZ, PRKDC,
PSIP1, PSMC5, PTPA, PURA, RAB13, RAD50, RAD51, RAN, RARA, RB1, RBBP4, RBBP7, RBL1, RBSN, RECQL, REL, RELA, REST, RFC1, RHOT1, RHOT2, RMP64, RNF19A, RNF4, RPS27A,
RPS27L, RPS3, RSF1, RUNX1, RUNX1T1, RXRA, S100A8, S1PR1, SAP130, SCD, SEC61A1, SENP6, SETD1A, SF3A1, SFMBT1, SFPQ, SHC1, SHOC2, SIN3A, SIN3B, SIRT1, SKP2, SLC16A3, SLC1A2, SLC25A10,
SLC25A3, SLC25A4, SLC25A5, SLC25A6, SLC27A4, SLC2A1, SMAD2, SMAD3, SMAD4, SMARCA1, SMARCA4, SMARCB1, SMARCC1, SMARCC2, SMARCE1, SMPD4, SOX10, SOX8, SP3, SP4, SRC, SREBF1, SREBF2, SRF, SRRT,
SRY, STAT3, STT3A, SUB1, SUDS3, SUMO1, SUN2, SYK, TAF4, TAF7, TAL1, TBP, TBX21, TCERG1, TCF7L2, TECR, TERF2, TERF2IP, TFAP2A, TFAP4, TFCP2, TFCP2L1, TFRC, THYN1, TIMELESS,
TLX3, TMEM33, TNFRSF11A, TNXB, TOPBP1, TP53, TPI1, TPM1, TPM2, TPM3, TPM4, TRIM23, TRIM28, TRRAP, TTF2, TTK, TTN, TUBA1B, TUBB3, TUBB4A, UBA52, UBC, UBP1, UHRF2, USF2,
USP39, VHL, VIM, VRK1, WDR5, WIZ, WRN, XRCC5, XRCC6, YEATS2, YY1, ZBED4, ZBTB16, ZBTB7A, ZBTB7B, ZC3H11A, ZHX3, ZNF148, ZNF300, ZNF335, ZNF462, ZZZ3
